DGIdb Drug Targets 2026
Organism: Homo sapiens
Source: Harmonizome
Sets of proteins targeted by drugs by data aggregation

CCR2 (CCR2-RA-[R])
OGG1 (TH5487)
ERBB3, NRG1, EGFR (PATRITUMAB)
TNFRSF8 (AUTOLOGOUS CD30CAR-CD28-CD3ZETA-EXPRESSING T-LYMPHOCYTES)
RAF1 (ICO-007)
S1PR2, S1PR3, S1PR5, S1PR4, S1PR1 (FINGOLIMOD-PHOSPHATE)
LGR6, LGR4, LGR5 (R-SPONDIN-4)
GRM5 (COMPOUND 16A [PMID: 14697765])
MTNR1A (AAE-M-PBP-AMINE)
TNFRSF9 (4-1BB LIGAND)
PRMT7, PRMT5 (DS-437)
YES1 (GSK-466317A)
CHRNB4, CHRNA3 (MECAMYLAMINE HYDROCHLORIDE)
GBA1 (TALIGLUCERASE ALFA)
HRH1, EHMT2 (DOXYLAMINE; A tertiary amine that has formula C17H22N2O. (Chemical Entities of Biological Interest Ontology, CHEBI_51380))
JAK2, JAK1, JAK3 (XL019)
PDE1C, PDE5A, PDE4D (COMPOUND 3M [PMID: 32603117])
SRPK1 (COMPOUND 13 [PMID: 15925511])
SQLE, CYP2C19, CYP1A2 (TOLNAFTATE)
ESR1 (N-PROPYL BROMIDE)
CYP2D6 (ETHYLMORPHINE)
MAPK3, MAPK1 (SPINASAPONIN A METHYL ESTER)
RXFP1 (B-R13/17K H2 RELAXIN)
SLC25A3 (OREMEPERMIN ALFA)
PTGDR, PTGDR2 (L-888,291)
TMPRSS11D, TMPRSS2 (COMPOUND 5 [PMID: 21741839])
PTGER2 (FENBUFEN)
GGPS1 (BPH-252)
SERPINA6, NR3C1 (PARAMETHASONE)
HTR2C, HTR2A, DRD2 (ZIPRASIDONE HYDROCHLORIDE)
